Gene set: leucine biosynthetic process (GO:0009098)
Species: Drosophila melanogaster
Database: FlyEnrichr library GO Biological Process GeneRIF
Set type: genes linked to the term through PubMed papers that mention both

Genes (9):
- Sik3 (Salt-inducible kinase 3)
- Lrrk (Leucine-rich repeat kinase)
- mnd (minidiscs)
- Nos (Nitric oxide synthase)
- AGO2 (Argonaute 2)
- Lgr3 (Leucine-rich repeat-containing G protein-coupled receptor 3)
- Lapsyn (Leucine-rich repeat activity-regulated protein at synapses)
- Ilp8 (Insulin-like peptide 8)
- BEAF-32 (Boundary element-associated factor of 32kD)
